pancreatic endocrine carcinoma
Rattus norvegicus, Rat Genome Database disease ontology annotations

An islet cell tumor that has material basis in epithelial cells.

Identifier: DOID:1798
Synonyms: carcinoma of endocrine pancreas; islet cell carcinoma; islet cell carcinomas; Islet Cell Tumor, Malignant; malignant neoplasm of islets of Langerhans; pancreatic neuroendocrine carcinoma
Parent terms: is a pancreatic cancer; is a islet cell tumor; is a adenocarcinoma
Child terms with annotated genes: vipoma (3); gastrinoma (5); Glucagonoma (4)
Evidence codes: ISO sequence orthology

Genes annotated directly (9):
- Pgf (placental growth factor): disease progression, ISO PMID:23463017 | treatment, ISO PMID:26861455
- Atrx (ATRX, chromatin remodeler): ISO from ClinVar
- Cux1 (cut-like homeobox 1): exacerbates, ISO PMID:32707646
- Palb2 (partner and localizer of BRCA2): ISO from ClinVar PMID:17200668
- Mgmt (O-6-methylguanine-DNA methyltransferase): ISO PMID:14501508
- Men1 (menin 1): ISO from ClinVar
- Mtor (mechanistic target of rapamycin kinase): ISO from ClinVar
- Brca2 (BRCA2, DNA repair associated): ISO from ClinVar PMID:15145354
- Daxx (death-domain associated protein): ISO from ClinVar | disease progression, ISO PMID:29212165

Further genes annotated to more specific terms (7):
- Btc (betacellulin)
- Ifna1 (interferon, alpha 1)
- Igf1r (insulin-like growth factor 1 receptor)
- Met (MET proto-oncogene, receptor tyrosine kinase)
- Slc2a2 (solute carrier family 2 member 2)
- Sst (somatostatin)
- Sstr4 (somatostatin receptor 4)
